Organism: Homo sapiens
Source: Enrichr library Rummagene signatures
Set type: gene sets mined from supplementary tables of open-access papers
Resource: https://rummagene.com/

Labelled down (573):
MAGED2, ALPL, MEGF6, SHKBP1, LOXL2, SCAP, ANXA6, SEZ6L2, COL11A1, COL16A1, EMILIN1, SLC35B2, SCARB2, FN1, CANX, NRP1, EIF4G1, UBA1, TLN1, EXTL3, TMEM179B, LAMA4, TNC, H3C14, CTSF,
F2R, TPM4, QPRT, NUCB1, THY1, CERCAM, PODN, THBS2, PTGIS, COL5A2, PRRC2A, GAPDH, WNT5B, TOMM34, MYH9, DRAP1, ACTN1, FLNC, FADS2, MDH1, OSMR, FKBP2, CAV1, DNASE1L1, LYNX1-SLURP2,
LRP3, NACC1, SIL1, GALNT5, APOBEC3H, EIF4G3, EXT2, EFEMP1, MYLK, RPL39L, APOBEC3D, CUTA, MYL9, SPARC, SMPD1, MCM6, HSP90B1, MFAP5, COL14A1, NYNRIN, H2BC13, NR2F6, SERPINB6, PCDHGC3, COL4A2,
ARPC1B, SLC45A4, CNTNAP1, S100A16, LAMB2, FKRP, PRDX5, TECR, ALDH1L2, ERGIC1, CEACAM21, ITGA3, PCNX3, CRYAB, LTBP2, RAB1B, APOBEC3G, PLPPR4, ICMT, MAN1B1, GOLM1, NID2, PSMD2, HSP90AA1, GAA,
LRP1, HSPB1, HSPA5, PLOD1, TELO2, FBN1, TUBB, BRD3OS, MARCHF4, SV2A, ANPEP, SCAMP4, NR1H2, OLFML3, OXTR, STMN3, PFN1, MVP, SSBP4, MET, LRP10, NCLN, ARHGAP1, LTBP4, EIF4EBP1,
FLNA, TMED3, COL6A3, LAMB1, TSPAN4, MFAP4, SUSD5, FKBP9, SLC41A3, EHD3, MYL6, MEGF8, PPP1CA, IGSF8, PKIG, COL5A1, MAP1A, GAS6, ZBED6, TCF3, CHPF2, SYNE2, GRN, TMEM219, MYADM,
PDGFRB, DHCR7, BEX3, ITM2B, HSPG2, YIPF2, H6PD, COL4A1, ZER1, CD63, ALDH1A1, SPTBN1, FBLN2, RANGAP1, WDR54, PHB1, LDHB, CDCP1, FHL1, TPP1, VCAM1, PDIA6, CDIPT, ISOC2, NTM,
TMED10, SUN2, SLC7A11, MMP14, WBP2, ERLIN2, SGSH, SERINC3, CD151, PKM, AP1S1, MXRA8, RPS19BP1, LYNX1, TMEM9, CHPF, CNP, OS9, TRAPPC1, SUMO3, NLGN2, HSP90AA4P, RTL8B, PLAT, PDIA4,
SCUBE3, MBOAT7, GALNT6, CDH2, TMEM43, A2M, PGAP3, MATN2, FURIN, COL15A1, COL6A2, PDCD1LG2, SEPTIN9, SRPX2, NUDT22, HYOU1, SERPINB7, PCDHGB4, FAT1, FBLIM1, AP2A1, MDK, SLC38A10, LAMB3, SLC29A1,
ARSI, CTSL, WFS1, B4GAT1, PGAM1, SURF4, CKAP4, MMP3, PTN, HMGA1, PSPH, ARSA, RCN3, TSPAN17, AP2S1, FBLN1, PCDHGA11, TGM2, CNN2, SGCE, KCTD15, TXNDC5, ADAM15, ITGB5, LMNA,
APOBEC3F, NUCB2, NTN4, ACVRL1, SIGMAR1, RNH1, PLXNB2, AGTRAP, SFRP1, CD276, TIMP1, LAMC2, LXN, TMEM129, SCARF2, ENTREP3, TOR1A, TTYH3, AHCY, H2AC8, AXL, EIF5AL1, EMC10, JTB, GM2A,
LAMC1, CLIC1, ITM2C, DPYSL2, ACTG2, THBS3, CEMIP, BOK, ERAL1, C1S, LSM4, MGST3, PGAM4, TMPPE, LMNB2, TUBGCP2, MKI67, ENG, ECE1, EIF5A, HINT1, CLTC, MSN, EDF1, LOXL1,
SLC39A3, ACAA2, P3H1, MMP1, SEC61A1, C1R, MYOF, MCM5, TMEM185B, COL1A2, MAGEH1, ALDOA, EFEMP2, CTSD, HUWE1, OLFML2A, SLC6A6, DYNC2I2, MRC2, CTSZ, MPG, NRSN2, NCS1, IRAK1, COL12A1,
ABCA2, LOXL4, TLE5, IFITM3, EPHB6, ACOT13, PXDN, NECTIN2, CYB5R3, SULF1, SDC1, MCM7, KIAA2013, LIPA, YIF1B, ASB5, ASNS, TXN, COL6A1, H3C13, S100A11, LY6E, SYT11, BCAP31, TNFRSF11B,
TLCD3A, VPS26B, STEAP3, WARS1, HSP90B2P, TCEAL9, IGFBP6, BACE2, CALU, SERPINH1, WNT2, GPC1, POMGNT2, PBK, TIMP2, GPX8, H2AC21, ADGRA2, FYCO1, RAB1C, CDH6, S1PR3, LUM, MASP1, MYO9B,
COL3A1, SLC44A1, PBXIP1, SLC25A5, HMG20B, KRT19, LOX, B4GALT2, PPIB, PRKCSH, ITGA11, LGALS3BP, BGN, CLU, SERPINF1, G6PD, SERPINE1, ECM1, TMEM97, PTPRS, ITGB1, P3H4, ANKH, IGFBP4, PDIA3,
DAP, GPAA1, FKBP7, SLC39A1, SLC16A2, CREB3L1, MBTPS1, MRPS34, NFE2L3, ITGA4, APOBEC3B, HECTD1, RHOC, CD82, FGFRL1, SCD, DTYMK, HEXB, CNN1, P3H2, DARS2, PLP2, SLC19A1, TUBA1A, MOXD1,
SLC44A2, HERC2, FAM114A1, CDC42EP4, SPACDR, BACE1, HTRA1, ATP2B4, MID1IP1, DPYSL3, RABAC1, IQGAP1, BTBD6, ACAN, GBA1, GAS2L1, FKBP10, COMT, RBBP7, FITM2, SEMA3C, MAGED1, SUMF2, KANK2, CAPG,
TM7SF3, PSMB5, CCDC80, FUCA2, SSR2, SCARA3, CD9, RPN1, SLC2A1, TMEM184B, CRAT, EPRS1, TRIM8, TAGLN, CHST12, FSTL1, IGFBP5, PTPRF, CANT1, FAM20C, SLC22A17, CLSTN1, POGLUT3, ALCAM, DHCR24,
COL8A2, LAPTM4A, ITGB3, TGOLN2, CALM3, COL1A1, H2AC4, SEC13, VEGFB, ATP1A1, PCDHGB7, ELK3, AEBP1, DCHS1, MFGE8, VCP, DNASE2, PYCR1, REPIN1, PITX1, SULF2, CTSK, CSPG4, KDELR2, SIRPA,
C1GALT1C1, CAPN1, OAF, PLOD3, CHI3L1, GJA1, LTBR, PHGDH, SDC3, APEH, DCN, VOPP1, DKK3, L1CAM, LIMA1, HK1, ACTA2, PCOLCE, CLEC11A, KDELR3, SLC39A7, GSTO1, H3C15, WNT5A, CD99L2,
RTL8C, GNB2, TMEM200A, ANXA1, KCNIP3, NAT14, CDC42BPB, PGM1, AHNAK, HNRNPF, AHNAK2, WFDC1, RTL8A, P4HA2, CTSB, CTSV, SVEP1, NRP2, H2AC12, GPRIN1, CYBA, PCDHGA10, MYH10, IFITM2, IMPDH1,
SLC1A4, COL8A1, ANGPTL2, CHID1, PLD3, PIGT, ABHD2, DAG1, CSRP1, SELENON, PRNP, RRAGA, PAICS, PTPRN, PRDX4, HSPA8, NFE2L1, GSN, MMP2, APP, TMEM109, FXYD5, TINAGL1

Gene set: PMC7925104-JVI.01399-20-sd004.xlsx-vhs-dep Transcriptionally down-Unnamed 1
Study: PMC7925104
